Absent palmar crease
Homo sapiens, DisGeNET, all sources

UMLS: C4021262
Class: Finding

Score 0.1 to 0.3 (9):
MUSK, MYH3, MYOD1, NUP88, RAPSN, PIEZO2, SLC39A13, NALCN, DOK7
